spermatogenic failure 62
Rattus norvegicus, Alliance of Genome Resources disease annotations

A spermatogenic failure that is characterized by male infertility due to nonobstructive azoospermia with complete metaphase arrest at the spermatocyte stage that has material basis in homozygous or compound heterozygous mutation in the RNF212 gene on chromosome 4p16.3.

Identifier: DOID:0112351
Synonyms: SPGF62
Parent terms: is a autosomal recessive disease; is a spermatogenic failure; is a azoospermia
Evidence codes: IEA electronic annotation

Associated genes (1):
- Rnf212 (ring finger protein 212): implicated via orthology, IEA based on RNF212 (Hsa)
